# Flavoprotein pyridine nucleotide cytochrome reductase

Organism: Homo sapiens
Source: Enrichr library InterPro Domains 2019
Set type: genes whose proteins contain a domain or belong to a family
Resource: https://www.ebi.ac.uk/interpro/

Genes (9):
CYB5R1, CYB5R2, CYB5R3, MTRR, NDOR1, NOS1, NOS2, NOS3, POR
